gamma-aminobutyric acid receptor clustering
Homo sapiens, Gene Ontology annotations

The receptor clustering process in which gamma-aminobutyric acid (GABA) receptors are localized to distinct domains in the cell membrane.

Identifier: GO:0097112
Synonyms: GABA receptor clustering
Parent terms: is a neurotransmitter-gated ion channel clustering; part of postsynaptic membrane organization
Aspect: biological process
Evidence codes: IBA biological aspect of ancestor; IDA direct assay; IEA electronic annotation; IMP mutant phenotype; ISS sequence or structural similarity

Genes annotated directly (4):
- GPHN (gephyrin): involved in, IMP PMID:25025157; IDA PMID:26613940; IBA
- LHFPL4 (LHFPL tetraspan subfamily member 4): involved in, ISS; IBA; IEA
- NRXN1 (neurexin 1): involved in, ISS
- SHISA7 (shisa family member 7): involved in, ISS; IBA; IEA
